Organism: Homo sapiens
Source: DisGeNET, curated associations
Class: Disease or Syndrome

Associated genes (5):
- EPB42 (erythrocyte membrane protein band 4.2): score 0.50; GENOMICS_ENGLAND, ORPHANET; 3 papers
- ANK1 (ankyrin 1): score 0.30; ORPHANET; 1 papers
- SLC4A1 (solute carrier family 4 member 1 (Diego blood group)): score 0.30; ORPHANET; 1 papers
- SPTA1 (spectrin alpha, erythrocytic 1): score 0.30; ORPHANET; 1 papers
- SPTB (spectrin beta, erythrocytic): score 0.30; ORPHANET; 1 papers

Disease: Anemia, hereditary spherocytic hemolytic
UMLS: C0221409
